microRNA set: UCCUACC
Species: Rattus norvegicus
Database: miEAA, miRBase Seed family mature

microRNAs (1):
- rno-miR-155-3p
